Organism: Homo sapiens
Source: miEAA, NPInter mature

microRNAs (1):
hsa-miR-106a-3p

microRNA set: RP11-307E17.8
